Organism: Danio rerio
Source: Alliance of Genome Resources disease annotations
Evidence codes: IEA electronic annotation

Associated genes (5):
- cacna1aa (calcium voltage-gated channel subunit alpha1 Aa): implicated via orthology, IEA based on CACNA1A (Hsa), cac (Dme)
- cacna1ab (calcium voltage-gated channel subunit alpha1 Ab): implicated via orthology, IEA based on CACNA1A (Hsa), cac (Dme)
- cacna1ba (calcium voltage-gated channel subunit alpha1 Ba): implicated via orthology, IEA based on cac (Dme)
- cacna1bb (calcium voltage-gated channel subunit alpha1 Bb): implicated via orthology, IEA based on cac (Dme)
- cacna1eb (calcium voltage-gated channel subunit alpha1 Eb): implicated via orthology, IEA based on cac (Dme)

Disease: familial hemiplegic migraine 1
A familial hemiplegic migraine that is commonly associated with cerebellar degeneration and has material basis in heterozygous mutation in CACNA1A on 19p13.
Identifier: DOID:0111181
Synonyms: familial hemiplegic migraine 1 with progressive cerebellar ataxia; familial hemiplegic migraine1 with progressive cerebellar ataxia; Familial Hemiplegic Migraine, Type 1; FHM; FHM1; MHP1
Parent terms: is a cerebellar ataxia; is a familial hemiplegic migraine
